Organism: Mus musculus (genes given as human orthologs)
Source: Harmonizome dataset MPO Gene-Phenotype Associations
Set type: phenotype
Association: gene-phenotype associations from phenotyping studies of knockout mice
Measurement: association by various assays depending on phenotype

Genes (85):
AHNAK, APOE, AQP4, BATF2, BCL3, CCL13, CCR1, CD4, CD44, CIITA, CLEC10A, CSF2, CTNNB1, CXCR2, DUSP4, EBI3, FAS, FCER1G, FLT3LG, GBP2, GNAI2, HLA-DQB1, HMOX1, IER3, IFNG,
IFNGR1, IGHM, IL10, IL10RA, IL12A, IL12B, IL13, IL15, IL17RB, IL18, IL25, IL27, IL27RA, IL3, IL31RA, IL33, IL4, IL4R, IL5, IL5RA, IL6, IL6ST, IL9, ITGB7, ITK,
ITPKB, JCHAIN, KIT, LEPR, LGALS3, LTA, LTB, LYST, MAP3K14, MIF, MUC5AC, NFATC2IP, NFKB2, NOS2, OTC, PDCD1LG2, PIGR, PLAU, POU2AF1, PRF1, PTAFR, RGS16, SDC1, SELENOP, SH2D1A,
SLAMF1, STAT6, TBX21, TNF, TNFRSF1A, TNFRSF1B, TPSAB1, TXK, TYK2, ZBTB46

Gene list: increased susceptibility to parasitic infection
greater likelihood that an organism will develop ill effects from a parasitic infection or from components of or toxins produced by parasites (Mammalian Phenotype Ontology, MP_0005027)
Link: http://www.informatics.jax.org/searches/Phat.cgi?id=MP:0005027
